Set: BL5966 (RANBP3)
Species: Homo sapiens
Database: Harmonizome dataset NURSA Protein Complexes
Set type: protein complex
Association: protein-protein complex associations by identification of protein in complex recovered using IP-MS
Measurement: protein complex by immuno-precipitation followed by mass spectrometry

Genes (304):
HNRNPC, THEMIS, RPLP2, RPL8, HNRNPH2, RAB1B, NCKAP1, KDM1A, RAB11A, ILF2, PCBP1, DYNC1H1, DSP, H2AC8, PLOD1, TUBA1B, HNRNPAB, PSMB3, TCOF1, PKM, RPS23, RPS8, OSBPL9, DLAT, EEF1A2,
RPS27A, HSP90B1, EEF1B2P3, ACTC1, RPL11, HNRNPK, LTF, HSPA5, RRBP1, LCN1, DDX6, YBX1, THRAP3, XRCC5, XRCC6, DKC1, DLD, NOP56, SIN3A, NOP10, OSBPL10, TRIM28, RPL13A, TOP2B, RPL6,
FEN1, RTRAF, SMARCC1, DHX9, SLTM, SCAF11, CSTA, GTF3C2, IQGAP1, DDX17, SNRPD3, RPSA, RPL31, SMC3, DDX5, PPP1CC, RFC2, DDX50, S100A9, KMT2A, PPP1CB, PDHX, SSRP1, MLIP, CCT4,
KARS1, SCAF4, RPLP0, CCT8, HP1BP3, PARP1, RPLP1, RIF1, RSBN1L, HMG20A, RPS7, SNRNP40, TPR, ADCY8, ELOA, HSPA8, DHRS4, CUL2, DNAJA1, CCT2, TLE3, PTBP1, KLHL27, RPL17P39, SPTAN1,
SRSF7, H4C16, PCMTD1, RBM39, H1-1, DHX15, RPL21, SNRPD2, LARS1, ACTB, EXOSC7, SMARCE1, RPL4, TUBB4B, ZBTB48, SNRNP200, PDCD11, CCT6A, PDCD10, EXOSC10, NPM1, EEF1A1, ENO1, PYGL, CCT5,
RPL37A, RARS1, PRDX1, SNU13, TAF4B, PCNA, VIM, RPL27A, RBM28, SMARCA4, FHL3, MAP7, LUC7L2, MKI67, PCMT1, RPS2, KPNB1, PDHB, HSP90AA1, TOP2A, R3HCC1, DDX21, SMARCA5, RFC3, C4B,
EIF4A2, CHTOP, HNRNPR, EP400, RPL23A, KIFC1, RPL15, OGDHL, FKBP15, RPS16, AKAP9, ILF3, QARS, PACS1, RANBP2, SNRPB2, HNRNPU, HSPA9, AIMP1, MYL6, HSPA6, EXOSC8, IARS1, TARDBP, RFC1,
MYH9, PPP1R10, ACTL6A, RPL18, SPIN3, H1-3, PRPF8, NUCLEOLIN, WDR37, RPL7A, CRBN, HRNR, NME4, PSMB1, AHNAK, ZFR, RCN1, MTA2, ELOC, HSP90AB1, LMNA, U2AF2, HSPA1B, RPL22, RPS6,
CASP14, HSPD1, DYNLL2, RPS3, NUMA1, PRPF40A, PLEC, S100A8, RPL7, FLG2, TFAP2A, RPL5, NHP2, VPS33B, RPL35, PRKDC, TUBA3E, HSPA1L, RPL3, HDAC1, PDHA1, H2BC10, HCFC1, RPL10, CYFIP1,
EVA1C, ZNF385A, RUVBL2, AIMP2, DDX52, RPL19, TLE5, RPS13, HNRNPM, PXDNL, NOP58, FBL, PDE3A, SMARCC2, RPL18P4, TUBAL3, HNRNPA2B1, BRIX1, TOP1, GTF3C4, HSPB1, TFAP2D, RPL27, SRP14, DDB1,
LOC390998, DCD, CCT7, DLST, MATR3, ZBTB21, OGDH, EEF1E1, AKAP11, EXOSC6, PCBP2, KIF23, U2AF1, CLIP1, ACTBL2, ASPM, TUBB, ACTA1, GAPDH, EPRS1, HNRNPA1, RPS24, MDC1, DARS1, DSG1,
ZBTB25, RPS20, RPL10A, MARS1, EIF2S3, DBT, RPS14, EXOSC2, RUVBL1, HNRNPF, PUF60, TOP1MT, GTSE1, EDC3, CGGBP1, MTHFD2, ELOB, RPL24, NAT10, RPL30, PACS2, XPO1, MTREX, RBM25, DIDO1,
RANBP3, GAR1, ALYREF, PRPF19
